Organism: Dictyostelium discoideum
Source: Gene Ontology annotations
Aspect: biological process
Evidence codes: IGI genetic interaction; IMP mutant phenotype

Genes annotated directly (5):
- abcG18 (ABC transporter G family protein): involved in, IGI with rtoA PMID:11719559
- rtoA (hypothetical protein): involved in, IMP PMID:11719559
- abcG2 (ABC transporter G family protein): involved in, IGI with rtoA PMID:11719559
- racH (Rho GTPase): acts upstream of or within, IMP PMID:17004322
- DDB_G0283855 (hypothetical protein): acts upstream of or within, IMP PMID:25380752

GO term: endosomal lumen acidification
Any process that reduces the pH of the endosomal lumen, corresponding to an increase in hydrogen ion concentration.
Identifier: GO:0048388
Parent terms: is a intracellular pH reduction; part of endosome organization
